quinoprotein glucose dehydrogenase activity
Pseudomonas aeruginosa PAO1, Gene Ontology annotations

Catalysis of the reaction: D-glucose + ubiquinone = D-glucono-1,5-lactone + ubiquinol.

Identifier: GO:0008876
Synonyms: glucose dehydrogenase (pyrroloquinoline-quinone) activity
Parent terms: is a glucose dehydrogenase activity; is a oxidoreductase activity, acting on the CH-OH group of donors, quinone or similar compound as acceptor
Aspect: molecular function
Evidence codes: IBA biological aspect of ancestor

Genes annotated directly (1):
- gcd (glucose dehydrogenase): enables, IBA
